cardiac muscle tissue development
Sus scrofa, Gene Ontology annotations

The process whose specific outcome is the progression of cardiac muscle over time, from its formation to the mature structure.

Identifier: GO:0048738
Synonyms: heart muscle development
Parent terms: is a striated muscle tissue development; part of heart development
Child terms with annotated genes: cardiac conduction system development (9); atrioventricular node development (3); atrial cardiac muscle tissue development (10); ventricular cardiac muscle tissue development (27); cardiac muscle cell differentiation (30); cardiac muscle tissue morphogenesis (29); cardiac muscle tissue growth (5)
Aspect: biological process
Evidence codes: IBA biological aspect of ancestor; IEA electronic annotation

Genes annotated directly (3):
- BMP7 (bone morphogenetic protein 7): involved in, IEA
- NDUFV2 (NADH:ubiquinone oxidoreductase core subunit V2): involved in, IEA
- RBP4 (retinol binding protein 4): involved in, IEA

Genes annotated directly: involved in, IBA (4):
- GATA5 (GATA binding protein 5)
- MYL7 (myosin light chain 7)
- SGCD (sarcoglycan delta)
- SGCZ (sarcoglycan zeta)

Further genes annotated to more specific terms (59):
ALPK2 ALPK3 ASB2 BMP10 BMP2 CSRP3 DIPK2A DLL4 DSP EDNRA ENG FOXH1 GATA6 GREM1 HAND1 HEY2 IRX3 ISL1 KDM6B LRP2 LRRC10 MAML1 MED1 MEF2C MESP1
MYBPC3 MYL3 MYLK2 MYLK3 MYOCD NEB NEBL NKX2-5 NKX2-6 NOTCH1 NRAP PDGFRA PDGFRB PKP2 POU4F1 PRICKLE1 PROX1 S1PR1 SHOX2 SIK1 SMAD4 SMAD7 TBX18 TBX20 TBX5
TGFB1 TGFB2 TGFBR1 TNNC1 TNNI3 TNNT2 WNT3A ZFPM1 ZFPM2
